ferric iron binding
Gallus gallus, Gene Ontology annotations

Binding to a ferric iron ion, Fe(III).

Identifier: GO:0008199
Parent terms: is a iron ion binding
Aspect: molecular function
Evidence codes: IBA biological aspect of ancestor; IDA direct assay; IEA electronic annotation

Genes annotated directly (5):
- A0A8V0YWF9: enables, IEA; IBA
- FTH1 (ferritin heavy chain 1): enables, IEA; IBA
- FTL (ferritin, light polypeptide): enables, IEA; IBA
- RRM2 (ribonucleotide reductase regulatory subunit M2): enables, IEA
- TF (transferrin (ovotransferrin)): enables, IDA PMID:15323571; IDA PMID:6319414; IDA PMID:7881176
